TG(18:1(11Z)/18:1(11Z)/20:3n6)
Homo sapiens, Harmonizome dataset HMDB Metabolites of Enzymes

Link: http://www.hmdb.ca/metabolites/HMDB49270
Set type: metabolite
Association: protein-metabolite associations by manual literature curation
Measurement: association by literature curation

Genes (34):
APOA1 APOA4 APOA5 APOB APOC3 APOE CD36 CEL CES1 CETP CPT1A CPT1B CPT2 DGAT1 DGAT2 LIPA LIPC LIPE LIPF LIPG LPL MGLL MOGAT1 MOGAT2 MOGAT3
MTTP P4HB PLB1 PNLIP PNLIPRP1 PNLIPRP2 PNPLA3 PNPLA4 SLC27A1
